nuclear membrane reassembly
Bos taurus, Gene Ontology annotations

The reformation of the nuclear membranes following their breakdown in the context of a normal process.

Identifier: GO:0031468
Parent terms: is a membrane assembly; is a nuclear membrane organization
Child terms with annotated genes: mitotic nuclear membrane reassembly (3)
Aspect: biological process
Evidence codes: IBA biological aspect of ancestor; IEA electronic annotation; ISS sequence or structural similarity

Genes annotated directly (4):
- LEMD2 (LEM domain nuclear envelope protein 2): involved in, IBA
- SPAST (spastin): involved in, ISS; IEA
- CHMP4A (charged multivesicular body protein 4A): involved in, IEA; IBA
- CHMP5 (charged multivesicular body protein 5): involved in, IBA; IEA

Genes annotated directly: involved in, IEA (5):
- ANKLE2 (ankyrin repeat and LEM domain containing 2)
- CHMP1B (charged multivesicular body protein 1B)
- CHMP3 (charged multivesicular body protein 3)
- CHMP4C (charged multivesicular body protein 4C)
- CHMP6 (charged multivesicular body protein 6)

Further genes annotated to more specific terms (2):
- REEP4 (receptor accessory protein 4)
- BANF1 (barrier to autointegration nuclear assembly factor 1)
